ARMC6
Homo sapiens, miEAA, NPInter mature

microRNAs (6):
hsa-miR-1286 hsa-miR-185-3p hsa-miR-3182 hsa-miR-372-3p hsa-miR-373-3p hsa-miR-711
